Acro-renal-ocular syndrome
Homo sapiens, Orphanet rare diseases and associated genes

A rare syndrome of multiple congenital anomalies characterized by radial ray malformations, renal abnormalities (mild malrotation, ectopia, horseshoe kidney, renal hypoplasia, vesico-ureteral reflux, bladder diverticula), and ophthalmological abnormalities (mainly colobomas, but also microphthalmia, ptosis, and Duane anomaly). The phenotype overlaps with other SALL4-related disorders including Okihiro syndrome and Holt-Oram syndrome.

Identifier: ORPHA:959
Parent terms: is a Multiple congenital anomalies/dysmorphic syndrome without intellectual disability; is a Genetic multiple congenital anomalies/dysmorphic syndrome without intellectual disability

Associated genes (1):
- SALL4 (spalt like transcription factor 4): disease-causing germline mutation(s), PMID:16086360 PMID:20301547
